16207477-Table3
Homo sapiens, Harmonizome dataset GeneSigDB Published Gene Signatures

Study: PMID:16207477
Link: http://genesigdb.org/genesigdb/signaturedetail.jsp?signatureId=16207477-Table3
Set type: PubMedID
Association: gene-PubMedID associations by PubMedID of publication reporting gene signature
Measurement: association by data aggregation

Genes (39):
- ADK (adenosine kinase)
- ADO (2-aminoethanethiol dioxygenase)
- BBS4 (Bardet-Biedl syndrome 4)
- CCNB2 (cyclin B2)
- CDC25C (cell division cycle 25C)
- DMXL1 (Dmx like 1)
- DNAJC17 (DnaJ heat shock protein family (Hsp40) member C17)
- FBN1 (fibrillin 1)
- FEM1C (fem-1 homolog C)
- FOXD1 (forkhead box D1)
- GRK6 (G protein-coupled receptor kinase 6)
- HOXD1 (homeobox D1)
- HOXD4 (homeobox D4)
- KRT6B (keratin 6B)
- KRT75 (keratin 75)
- LAMA4 (laminin subunit alpha 4)
- MACROH2A2 (macroH2A.2 histone)
- MAPK7 (mitogen-activated protein kinase 7)
- MYC (MYC proto-oncogene, bHLH transcription factor)
- NRBF2 (nuclear receptor binding factor 2)
- OSMR (oncostatin M receptor)
- OSR2 (odd-skipped related transciption factor 2)
- PAX9 (paired box 9)
- PLAU (plasminogen activator, urokinase)
- RAB11A (RAB11A, member RAS oncogene family)
- RAD17 (RAD17 checkpoint clamp loader component)
- RAD50 (RAD50 double strand break repair protein)
- RAD51AP1 (RAD51 associated protein 1)
- RPL17 (ribosomal protein L17)
- RPS4Y1 (ribosomal protein S4 Y-linked 1)
- SFN (stratifin)
- SKP2 (S-phase kinase associated protein 2)
- SPARC (secreted protein acidic and cysteine rich)
- STC2 (stanniocalcin 2)
- STK4 (serine/threonine kinase 4)
- TP53 (tumor protein p53)
- TTC33 (tetratricopeptide repeat domain 33)
- VCPKMT (valosin containing protein lysine methyltransferase)
- WDR41 (WD repeat domain 41)
